# GO0000165 mapk cascade

Organism: Rattus norvegicus
Source: miEAA, miRWalk GO mature

microRNAs (4):
- rno-let-7a-5p
- rno-miR-1-3p
- rno-miR-18a-5p
- rno-miR-290
